# severe protein-calorie malnutrition

Organism: Homo sapiens
Source: Enrichr library PheWeb 2019
Set type: genes mapped to variants associated with a trait
Resource: http://pheweb.sph.umich.edu/

Genes (22):
ITSN1 TMEM47 SLC6A15 RALYL NOVA1 IPMK CHRNA7 DGKB LARS2 KCNV1 LRRC4C PCDH18 TENM1 C9orf72 GPR6 TOX SPAG16 TMEM53 TAFA5 DLC1 STAG2 AP000304.12
